microRNA set: pronephric field specification (GO:0039003)
Species: Homo sapiens
Database: miEAA, GO Annotations indirect mature

microRNAs (38):
hsa-miR-100-3p, hsa-miR-1180-5p, hsa-miR-1207-5p, hsa-miR-1237-5p, hsa-miR-1252-5p, hsa-miR-1321, hsa-miR-146b-5p, hsa-miR-199a-5p, hsa-miR-199b-5p, hsa-miR-2277-5p, hsa-miR-3148, hsa-miR-3184-5p, hsa-miR-3200-5p, hsa-miR-345-5p, hsa-miR-423-5p, hsa-miR-4270, hsa-miR-4441, hsa-miR-4488, hsa-miR-4649-5p, hsa-miR-4688, hsa-miR-4697-5p, hsa-miR-4739, hsa-miR-4756-5p, hsa-miR-4763-3p, hsa-miR-486-3p,
hsa-miR-5090, hsa-miR-570-3p, hsa-miR-6721-5p, hsa-miR-6729-5p, hsa-miR-6743-5p, hsa-miR-6754-5p, hsa-miR-6775-5p, hsa-miR-6805-5p, hsa-miR-7106-5p, hsa-miR-7114-3p, hsa-miR-744-5p, hsa-miR-766-5p, hsa-miR-8068
